MP_ABSENT_B_1_B_CELLS
Mus musculus, MSigDB 2026.2.Mm, Mammalian Phenotype Ontology

absence of the subset of B cells found predominantly in the peritoneum, pleural cavities, and spleen, and are enriched for self-reactivity; B-1 B cells are thought to be the primary source of natural IgM immunoglobulin, that is, IgM produced in large quantities without prior antigenic stimulation and generally reactive against various microorganisms, as well as the source of T-independent IgA immunoglobulin in the mucosal areas

Exact source: MP:0008202

Members (9):
- Btk (Bruton agammaglobulinemia tyrosine kinase)
- Ets1 (Ets proto-oncogene 1, transcription factor)
- Card11 (caspase recruitment domain family, member 11)
- Pik3cd (phosphatidylinositol-4,5-bisphosphate 3-kinase catalytic subunit delta)
- Pik3ap1 (phosphoinositide-3-kinase adaptor protein 1)
- Ikzf1 (IKAROS family zinc finger 1)
- Ebf1 (early B cell factor 1)
- Blnk (B cell linker)
- Malt1 (MALT1 paracaspase)
